Organism: Saccharomyces cerevisiae
Source: YeastEnrichr library GO Molecular Function 2018
Set type: genes annotated to a Gene Ontology molecular function

Genes (44):
- ATG13 (serine/threonine protein kinase regulatory subunit ATG13)
- ATG17 (protein kinase regulatory subunit ATG17)
- BUR2 (Bur2p)
- CCL1 (TFIIH complex kinase subunit CCL1)
- CKB1 (casein kinase 2 regulatory subunit CKB1)
- CKB2 (casein kinase 2 regulatory subunit CKB2)
- CKS1 (cyclin-dependent protein kinase regulatory subunit CKS1)
- CLB1 (B-type cyclin CLB1)
- CLB2 (B-type cyclin CLB2)
- CLB3 (B-type cyclin CLB3)
- CLB4 (B-type cyclin CLB4)
- CLB5 (B-type cyclin CLB5)
- CLB6 (B-type cyclin CLB6)
- CLG1 (Clg1p)
- CLN1 (cyclin CLN1)
- CLN2 (cyclin CLN2)
- CLN3 (cyclin CLN3)
- CTK2 (Ctk2p)
- DPB11 (protein kinase activating protein DPB11)
- GCN1 (Gcn1p)
- LAM1 (Lam1p)
- LRE1 (Lre1p)
- LST8 (TOR complex subunit LST8)
- MOB2 (Mob2p)
- PCL1 (Pcl1p)
- PCL10 (Pcl10p)
- PCL2 (cyclin PCL2)
- PCL5 (Pcl5p)
- PCL6 (Pcl6p)
- PCL7 (Pcl7p)
- PCL8 (Pcl8p)
- PCL9 (Pcl9p)
- PHO80 (Pho80p)
- RPP1A (ribosomal protein P1 RPP1A)
- RPP1B (ribosomal protein P1 RPP1B)
- RPP2A (ribosomal protein P2 RPP2A)
- RPP2B (ribosomal protein P2 RPP2B)
- SIP3 (Sip3p)
- SLI15 (Sli15p)
- SSK1 (mitogen-activated protein kinase kinase kinase SSK1)
- SSN8 (cyclin-dependent protein serine/threonine kinase regulator SSN8)
- STD1 (Std1p)
- STE50 (Ste50p)
- YIH1 (Yih1p)

Gene list: protein kinase regulator activity (GO:0019887)
